Organism: Homo sapiens
Source: ChEA3 tissue library, innate immunity
Content: genes co-expressed with the factor in samples of this tissue

Co-expressed genes (300):
NR4A2, FOSB, ZFP36, GZF1, KLF10, NR4A1, BHLHE40, PER1, OXCT2P1, CHMP1B, EEIG2, KLF4, PHACTR1, NRARP, CHMP4BP1, TAMALIN, RARA, SYAP1, AC104650.1, HSPE1P26, CCNL1, RGS1, CSRNP1, CLK1, TLE3,
PRMT9, ERMN, PLEKHG2, ARRDC2, GABARAPL1, RP1-99E18.2, CASKP1, FOS, AIFM3, JOSD1, RP11-9M16.3, CASQ1, FBXW4P1, MS4A4E, GALR2, RELT, NANOGP4, CHD1, RPL9P29, ARL4C, GPR183, TAGAP, KLF2, TENT4B, RIN3,
PDE2A, MYO15B, CNTF, SH3TC1, CASP9, RP11-253I19.4, SH2B3, RP13-228J13.6, KLF6, NLRP3, RP13-228J13.8, MKNK2, HIC1, RBM39, LRRC70, MCL1, TAS1R1, MNT, ATP5MC1P1, AMPD2, CHRM4, MOAP1, ENHO, ZNF503, GNA13,
HMGN1P3, MIDN, CXCR4, SGK1, CCNH, LTB4R2, ZXDC, SKIL, CYSLTR2, RNF166, JMJD1C, CELA2B, PRMT2IP, TOB1, CHN2, BICD1P1, RAP2B, COL6A4P2, RGS17P1, C17orf107, AC125232.1, CD69, DOCK2, RP13-228J13.10, HLA-DPA2,
RP13-104F24.1, PLA2G2D, CH507-42P11.8, HLA-DMA, USP32P2, ZBTB1, PRDX3P1, RP11-427P5.3, RREB1, IER2, OTUD1, VENTX, CFAP144P2, PTPN18, ARF6, DDIT3, BIN1, DUSP1, RASGRP4, AC092881.1, CTSLP8, RASGRP2, RP11-927P21.5, C1orf162, GRAMD4,
APBB3, NDEL1, FBXO33, PRDM1, TIPARP, FOSL2, RP11-437B10.1, PLEKHM1P1, SPOPL, PARVG, KLF11, TRMT6, HBEGF, GPR65, GRK2, ZNF628, SNAI1, HOXA5, RP11-168J18.6, DISC1, HLA-DMB, NRROS, SIK1, STK17B, TSPOAP1,
RPL32P1, SIRT1, MALT1, SIGLEC20P, DENND1A, RCC2, PIP4P1, GGA2, HHEX, KLF3, CIMAP1C, SRSF7, DAGLB, USP32P3, JUND, UVRAG, LRP5L, CTC-273B12.7, MYADM, ALS2CL, REPS2, WAS, SMG1P2, EXOC3, ZNF703,
MAP3K2, SPTY2D1, RP13-15M17.1, RPL23AP66, PPP4R3A, TRAK1, MYLIP, TULP2, ANKRD13D, NUTM2E, DNAH1, LINGO3, MAP4K1, CYRIB, AKNA, HMGB3P4, USP4, MSL2, NFKBIZ, ZBTB21, JMJD6, RASGEF1B, NBPF10, PLB1, TMC8,
ZMYM6, FAM53C, APMAP, RNF168, EEPD1, RP11-631M6.3, RP11-18B3.3, EIF2AK4, ARRB2, NR1D2, ZNF791, THBD, MSLN, ACRBP, OR2B11, LPAR6, HCLS1, ACOT11, RASSF5, MAP3K3, AKAP13, PREX1, TNK2, KLHL15, TKTL2,
TLR3, CD180, RBM38, JUN, GARIN4, MTND4LP7, PAQR7, ID1, RALGDS, MAML3, CTDSP1, TPCN1, HECA, HLA-DPB2, RP11-271K11.1, AVPR2, DEF6, NCKAP5L, RP11-613F22.6, U2AF1, COL11A2P1, ANKRD60, ID2, DELE1, CNPY3,
ICOSLG, C3orf62, MAPK8IP3, CYP2S1, CIDEB, USP36, USP3, PAK1, BORCS5, NISCH, RP11-275I14.2, PLCB2, ADAP2, IL16, RP1-229K20.5, RASD2, RGL4, NBPF14, BMF, RRN3P2, EZR, AP000347.2, GRB2, ZNF394, ARHGEF1,
SNX29, LMOD2, TENT5C, RP13-104F24.3, KBTBD8, NR1H2, HAPSTR1, OR6C76, GPRIN3, SATB1, LEKR1, APAF1, LMTK1, MTND3P23, PER2, HLA-DPB1, MPPE1, CHRAC1, RTL5, IRF2BP2, SCML1, SRA1, CLN8, TCEA3, RCOR1

Transcription factor: ZNF331 (zinc finger protein 331)
